Gene list: AP-3 adaptor complex
Species: Homo sapiens
Database: Harmonizome dataset GO Cellular Component Annotations 2025
Description: A heterotetrameric AP-type membrane coat adaptor complex that consists of beta3, delta, mu3 and sigma3 subunits and is found associated with endosomal membranes. AP-3 does not appear to associate with clathrin in all organisms. In at least humans, the AP-3 complex can be heterogeneric due to the existence of multiple subunit isoforms encoded by different genes (beta3A and beta3B, mu3A and mu3B, and sigma3A and sigma3B). (Gene Ontology, GO_0030123)
Link: http://amigo.geneontology.org/amigo/term/GO:0030123
Set type: cellular component
Association: gene-cellular component associations from curated gene annotations
Measurement: association by literature curation

Genes (9):
AP3S2, VPS33A, AP3M2, AP3S1, AP3M1, AP3D1, VPS41, AP3B2, AP3B1
